# tooth mineralization

Organism: Danio rerio
Source: Gene Ontology annotations
Aspect: biological process
Evidence codes: IMP mutant phenotype

The process in which calcium salts are deposited into calcareous tooth structures such as dental enamel, dentin and cementum.

Genes annotated directly (2):
- atp2b1a (ATPase plasma membrane Ca2+ transporting 1a): acts upstream of or within, IMP PMID:23353107
- dlx3b (distal-less homeobox 3b): acts upstream of or within, IMP PMID:32117623

Identifier: GO:0034505
Synonyms: tooth calcification
Parent terms: is a biomineral tissue development; is a animal gross anatomical part developmental process; part of odontogenesis
